Organism: Mus musculus
Source: TFLink, small-scale evidence

Targets (9):
- Ccnd1 (cyclin D1): inferred by curator [TRRUST]; PMID 12391153, 29087512
- Ccnd2 (cyclin D2): inferred by curator [TRRUST]; PMID 12391153, 29087512
- Ccng2 (cyclin G2): chromatin immunoprecipitation assay, inferred by curator [GTRD, TRRUST]; PMID 27924024, 29087512, 14966295
- Cdkn1b (cyclin dependent kinase inhibitor 1B): inferred by curator [TRRUST]; PMID 11094066, 29087512
- Gadd45a (growth arrest and DNA-damage-inducible 45 alpha): chromatin immunoprecipitation assay, inferred by curator [GTRD, TRRUST]; PMID 12048180, 29087512, 27924024
- Lcn2 (lipocalin 2): inferred by curator [TRRUST]; PMID 29087512, 19056725
- Nol3 (nucleolar protein 3 (apoptosis repressor with CARD domain)): inferred by curator [TRRUST]; PMID 29087512, 23382383
- Sirt1 (sirtuin 1): chromatin immunoprecipitation assay, inferred by curator [GTRD, TRRUST]; PMID 15604409, 29087512, 27924024
- Socs3 (suppressor of cytokine signaling 3): inferred by curator [TRRUST]; PMID 17609438, 29087512

Transcription factor: Foxo3 (forkhead box O3)
